Influenza A virus (A/blue-winged teal/MN/993/1980(H6N6)): curated Gene Ontology annotations
Source: UniProt-GOA
Evidence codes: IDA direct assay; IPI physical interaction

protein binding (molecular function, GO:0005515)
- NS1 (Non-structural protein 1): enables, IPI with UniProtKB:Q9NUP9 PMID:21849460; enables, IPI with UniProtKB:Q14160 PMID:21849460

host cell cytoplasm (cellular component, GO:0030430)
- NS1: located in, IDA PMID:21849460

host cell nucleus (cellular component, GO:0042025)
- NS1: located in, IDA PMID:21849460
